Neovascularization, Pathologic
Homo sapiens, Rat Genome Database disease ontology annotations

A pathologic process consisting of the proliferation of blood vessels in abnormal tissues or in abnormal positions.

Identifier: DOID:9003204
Synonyms: Pathological Angiogenesis; Pathological Neovascularization; Pathologic Angiogenesis
Parent terms: is a Metaplasia
Child terms with annotated genes: Choroidal Neovascularization (46); Ocular Neovascularization (67); Eales Disease (5)
Evidence codes: EXP inferred from experiment; IEP expression pattern; ISO sequence orthology

Genes annotated directly (9):
- CLU (clusterin): EXP from CTD PMID:16308731
- PECAM1 (platelet and endothelial cell adhesion molecule 1): treatment, ISO PMID:20538980
- TNFSF10 (TNF superfamily member 10): EXP from CTD PMID:19509267
- BMI1 (BMI1 proto-oncogene, polycomb ring finger): EXP from CTD PMID:23383216
- TEK (TEK receptor tyrosine kinase): EXP from CTD PMID:17533168
- VEGFA (vascular endothelial growth factor A): EXP from CTD PMID:12399228
- SPP1 (secreted phosphoprotein 1): ISO PMID:12114325
- SERPINE1 (serpin family E member 1): IEP PMID:17207889
- KDR (kinase insert domain receptor): EXP from CTD PMID:17533168

Further genes annotated to more specific terms (66):
EPHA2 CFB CRP MMP2 AGTR1 MMP9 ICAM1 VEGFB NF1 JAM3 MUC4 HLA-B LOXL1 CCL2 ITGAV TNFAIP6 ADIPOQ FGF2 C2 TLR2 CCR3 MMP13 CFH SOD1 SERPINF1
IKBKB CD36 BMP4 F7 SMO CTH MTOR CX3CR1 ELN TYMP IL17A TYR CCR2 PTCH1 NRL TNF IL1B IL18 NDP HIF1A CTCF AOC3 FAS IL6 DDR2
AGT IL10 GLI1 FLT1 IL1RN HGF IL2 IGF1R HTRA1 CCR5 PPARG LEP LRP1 DLL4 STAT3 C5
